Organism: Homo sapiens
Source: Alliance of Genome Resources disease annotations
Evidence codes: IAGP association of genotype and phenotype

Associated genes (1):
- TP53 (tumor protein p53): implicated, IAGP

Disease: choroid plexus papilloma
A usually benign neoplasm that arises from the cuboidal epithelium of the choroid plexus and takes the form of an enlarged CHOROID PLEXUS, which may be associated with oversecretion of CSF. The tumor usually presents in the first decade of life with signs of increased intracranial pressure including HEADACHES; ATAXIA; DIPLOPIA; and alterations of mental status. In children it is most common in the lateral ventricles and in adults it tends to arise in the fourth ventricle. Malignant transformation to choroid plexus carcinomas may rarely occur. (Adams et al., Principles of Neurology, 6th ed, p667; DeVita et al., Cancer: Principles and Practice of Oncology, 5th ed, p2072)
Identifier: DOID:2626
Synonyms: childhood choroid plexus papilloma; choroid plexus papilloma, no ICD-O subtype; choroid plexus papillomas; CPP; papilloma of choroid plexus; papilloma of the choroid plexus
Parent terms: is a central nervous system benign neoplasm; is a papilloma; is a cerebrovascular benign neoplasm; is a Choroid Plexus Neoplasms
